miR-955-5p
Drosophila melanogaster, TargetScan Fly 7.2

Method: predicted from conserved seed matches in 3' UTRs; 8mer sites are usually the strongest, then 7mer-m8 and 7mer-A1

Predicted targets whose best site is 7mer-a1 (15):
- Ih (I[[h]] channel)
- lawc (leg arista wing complex)
- CG43732 (uncharacterized protein)
- CG18178 (uncharacterized protein)
- oys (oysgedart)
- Dscam3 (Down syndrome cell adhesion molecule 3)
- nej (nejire)
- GXIVsPLA2 (GXIVsPLA2)
- para (paralytic)
- CG31055 (uncharacterized protein)
- 2mit (2mit)
- brp (bruchpilot)
- ssx (sister-of-Sex-lethal)
- aqz (aaquetzalli)
- zld (zelda)

Predicted targets whose best site is 7mer-m8 (12):
- alpha-Catr (alpha-catenin related)
- CG13197 (uncharacterized protein)
- CG42340 (uncharacterized protein)
- CG42516 (uncharacterized protein)
- CG45087 (uncharacterized protein)
- Hr4 (Hormone receptor 4)
- HSPC300 (Haematopoietic stem/progenitor cell protein 300)
- igl (igloo)
- lqf (liquid facets)
- neo (neyo)
- Prp8 (pre-mRNA processing factor 8)
- svr (silver)

Predicted targets whose best site is 8mer (9):
Hsepi, side-III, dop, yata, chn, beta-Spec, CG13743, IA-2, CG9917
